Metenkefalin
Homo sapiens, Probes & Drugs

Targets (6):
- OPRM1 (opioid receptor mu 1): agonist; biochemical pActivity 7.72; cellular pActivity 8.36
- OGFR (opioid growth factor receptor): modulator
- OPRD1 (opioid receptor delta 1): agonist; biochemical pActivity 8.7; cellular pActivity 8.59
- OPRD1B: cellular pActivity 7.35
- OPRK1 (opioid receptor kappa 1): agonist; biochemical pActivity 5.35
- OPRL1 (opioid related nociceptin receptor 1): biochemical pActivity 6.56
